Organism: Rattus norvegicus
Source: Gene Ontology annotations
Aspect: cellular component
Evidence codes: IDA direct assay; IEA electronic annotation; ISO sequence orthology; ISS sequence or structural similarity

Genes annotated directly (6):
- Cubn (cubilin): located in, IDA PMID:15578272
- Dync1li1 (dynein cytoplasmic 1 light intermediate chain 1): located in, ISS; ISO
- Nme4 (NME/NM23 nucleoside diphosphate kinase 4): located in, ISO
- Rab11a (RAB11a, member RAS oncogene family): located in, ISS; IEA; ISO
- Rab11fip3 (RAB11 family interacting protein 3): located in, ISO
- Scarb2 (scavenger receptor class B, member 2): located in, ISO

Further genes annotated to more specific terms (104):
Btbd8 RT1-M5 Ap2a1 RT1-A2 RT1-M1-5 Vamp9 RT1-N3 Anxa3 Ston2 Tlr1 RT1-A3 Rab9b RT1-CE1 Rab5al1 Irgm Rab10 Rab7b Dmbt1 RT1-CE15 Tlr6 RT1-M4 Lamp1 RT1-O1 Clec4e Rab39a
RT1-CE11 Pip4p1 Clta Ap2b1 RT1-CE5 Rab31 RT1-T24-1 Slc15a2 Tcirg1 RT1-A Ocrl Rab23 RT1-L3 Pikfyve RT1-CE14 RT1-N2 Rab43 Tbc1d5 Mpeg1 Slc9a9 Ap2a2 RT1-M6-2 RT1-CE16 Rab34 Slc11a1
RT1-N1 Pip4p2 Slc18a3 Ap2s1 Tlr2 Rab20 Tyrp1 Rab8b Ston1 Rapgef1 RT1-M3-1 RT1-S2 RT1-CE2 RT1-CE13 Ap2m1 Eps15 Slc48a1 RT1-CE12 Tlr10 H2-m10.6l RT1-M1-2 Hvcn1 Mtmr4 Sgip1 Epn2
Syt7 RT1-A1 RT1-CE10 Rab7a Inpp5b RT1-M2 RT1-M1-4 RT1-O1l1 RT1-T18 Rilp Dnm2 Appl2 Rab11b Rab5a H2-q7-ps1 RT1-S3 RT1-T24-4 RT1-T24-3 Coro1a Rab9a Cltc Lamp2 Rab8a Rab22a RT1-M6-1
RT1-CE3 RT1-Cl Vamp7 RT1-CE4

GO term: endocytic vesicle membrane
The lipid bilayer surrounding an endocytic vesicle.
Identifier: GO:0030666
Parent terms: is a cytoplasmic vesicle membrane; is a bounding membrane of organelle; part of endocytic vesicle
Child terms with annotated genes: clathrin-coated endocytic vesicle membrane (16); phagocytic vesicle membrane (89)
